Disease: Chondrodysplasia Punctata
Species: Homo sapiens
Database: DisGeNET, all sources
UMLS: C0008445
Class: Congenital Abnormality

Score 0.3 or more (2):
EBP, ARSL

Score 0.1 to 0.3 (4):
PEX7 GNPAT AGPS NSDHL

Score below 0.1, mostly text-mined (9):
STS, PABX, CLCN4, DHCR24, HTC2, CD99, NT5E, SUMF1, ARSH
